BHT101
Homo sapiens, Harmonizome dataset CCLE Cell Line Gene CNV Profiles

Set type: cell line
Association: gene-cell line associations by copy number variation of gene across cell lines
Measurement: copy number variation by microarray

High copy number (421):
MCM4, CEBPD, ZSWIM6, LOC401324, PCMTD1, LOC100287846, CLXN, UBE2V2, PRKDC, LINC00293, ST18, LOC100505718, SNTG1, PRDM14, CRH, LINC00967, LINC00251, MTFR1, LINC01289, ARMC1, LOC401463, BHLHE22, LOC286189, MIR124-2, MIR124-2HG,
PREX2, MIR548H4, CYP7B1, PDE7A, RRS1, RRS1-DT, ADHFE1, VXN, ALKAL1, MOS, SNORD54, RPS20, CA8, RAB2A, C8orf34, SMIM15, PPDPFL, SNX16, IMPA1, ZFAND1, SLC10A5, CHMP4C, PXDNL, SNAI2, FABP5,
PAG1, SPIDR, PTTG3P, SNORD87, SNHG6, MCMDC2, TCF24, COPS5, PPP1R42, TRIM55, C8orf44, VCPIP1, SGK3, C8orf44-SGK3, DNAJC5B, MYBL1, LINC01299, NKAIN3, GGH, TTPA, CSPP1, SLCO5A1, TCEA1, ATP6V1H, RGS20,
NPBWR1, OPRK1, CHCHD7, SBF1P1, TMEM68, TGS1, LYN, EYA1, LOC100130298, CHD7, LOC100507651, LOC286177, LINC00588, SDCBP, UBXN2B, CYP7A1, NSMAF, TOX, COL14A1, LINC00968, PENK, BPNT2, PI15, CRISPLD1, SULF1,
STMN2, HEY1, MRPS28, FABP12, FABP4, PMP2, FABP9, YTHDF3, ARFGEF1, HNF4G, MRPL15, LYPLA1, SOX17, RB1CC1, LOC100500773, SDR16C5, PLAG1, GDF6, PEX2, ZC2HC1A, IL7, PKIA, ZFHX4-AS1, TERF1, ZFHX4,
SBSPON, MIR4470, ASPH, RP1, XKR4, LOC100130301, FAM110B, TYW2, RNF139, SLC25A26, MTERF3, XKR9, LACTB2, TRAM1, LOC286190, TRIB1, TPD52, ZBTB10, MIR5708, NCOA2, MSC, EDA2R, UBE2W, LY96, TMEM70,
ELOC, STAU2-AS1, RPL7, RDH10, JPH1, GDAP1, MIR5681A, MIR5681B, FLJ39080, MIR2052, PTDSS1, NSMCE2, LINC01298, NDUFAF2, WASHC5, SQLE, ZNF572, LINC00964, TMEM65, CLVS1, NAGK, ZNF704, LOC392232, TRPA1, SPANXA2-OT1,
LOC100132891, HEPH, STAU2, CFAP418, TATDN1, NDUFB9, MTSS1, ITPR3, AR, VSIG4, ABRA, LINC00861, MTBP, FER1L6-AS1, DEPTOR, FER1L6, LRATD2, ZFPM2, MRPL13, NLGN1, CPA6, ARHGAP36, RAP2C, PABIR2, MIR1208,
ACTRT1, OXR1, ENOX2, FHL1, MMGT1, SLC9A6, STK26, DCAF12L2, SNTB1, ACTG1P4, HS6ST2-AS1, MBNL3, MIR20B, MIR18B, MIR92A2, MIR19B2, MIR106A, MIR363, CCDC160, HPRT1, PHF6, MIR503, MOSPD1, MIR450B, MIR542,
MIR424, MIR503HG, PABIR3, MIR450A2, MIR450A1, RTL8C, SMIM10, RTL8B, MIR888, MIR890, MIR891B, MIR892B, MIR892A, MIR891A, AMY2B, SLITRK2, YIPF6, STARD8, ARNT, ZNF280C, GPR119, SLC25A14, RAB33A, RBMX2, UQCRB,
ADGRG4, MAP7D3, SRD5A1P1, F9, LINC00632, SOX3, CDR1, FGF13-AS1, FGF13, MIR504, KCNB2, PCAT1, LDOC1, OR13H1, IGSF1, DCAF12L1, FRMD7, PRR32, MAGEC2, SPANXD, USP26, TFDP3, GPC4, ETDB, PLAC1,
LINC00629, RTL8A, ZNF75D, SMIM10L2B, SMIM10L2A, INTS6L, SMARCA1, AIFM1, ELF4, BCORL1, SASH3, APLN, OCRL, MIR505, ARHGEF6, CD40LG, MIR934, CXorf66, LINC00892, GPR101, ZIC3, MIR320D2, MAGEC3, SPANXN1, GPC3,
CT55, ZNF449, OPHN1, XPNPEP2, UTP14A, ZDHHC9, SPANXN4, BRS3, HTATSF1, VGLL1, SPANXC, MAGEC1, SPANXN2, SLITRK4, UBE2NL, MIR514A1, SPANXB1, FIRRE, CT45A6, MIR1207, FMR1, FMR1-AS1, FMR1NB, ATP11C, NTM,
SPANXN3, MIR510, HS6ST2, CT45A2, MIR506, MIR508, MIR507, SLC66A1, MIR1206, MIR509-1, MIR509-3, MIR509-2, SNORD61, RBMX, MIR548I4, MCF2, MIR514B, CT45A5, SAGE1, MIR1205, CT45A1, CT45A3, CAPZB, CASC8, POU5F1B,
MIR514A3, MIR514A2, PVT1, ZBTB3, ADGRL2, MAMLD1, FLJ42627, MIR5698, PALMD, MIR2114, LAS1L, ZC3H12B, CFAP418-AS1, PLPPR5, PLPPR4, SAMD13, UOX, DNASE2B, MIR1204, SNX7, IDS, EOLA1-DT, ZNHIT6, MCOLN2, LPAR3,
RPF1, GNG5, SSX2IP, CTBS, LINC01555, ZC4H2, MTM1, MTMR1, MIR4330, CD99L2, HMGB3, LOC100129620, CCN1, EOLA2-DT, PRKACB, MCOLN3, FLJ31662, FRRS1, CLCA2, ODF2L, LINC01140, COL24A1, HS2ST1, LOC729987, MAGEA4,
GABRE, MIR452, CNGA2, FATE1, PRRG3, GPR50, VMA21, BRDT, MIR4423, DNAI3, CLCA4, EOLA1, MIR2682, MIR137, LMO4, AFF2, PTBP2, TTLL7, CCNQ, DUSP9, GBP3

Low copy number (33):
ELFN2, RAB19, HBZ, MIR3190, MIR3191, BBC3, CCDC9, KLF7, OTOA, ADCK1, MAP7, EFHC2, ANKRD20A4P, ZNF286A, BCRP2, GOLGA6L1, LOC440896, MIR4789, FOXD4L6, ZNG1F, PGM5P2, FRMD8P1, LINC01278, ASB12, AMER1,
MIR1468, SPIN4, MTMR8, MIR223, LINC02249, THSD4, MIR1200, ARHGEF9
